ZNF319 (zinc finger protein 319)
Homo sapiens, ChEA3 tissue library, upper GI

Content: genes co-expressed with the factor in samples of this tissue

Co-expressed genes (300):
RP5-877J2.1 HERC2P10 HNRNPKP2 TLDC2 FCRLB RP11-540D14.8 NLRP6 TMSB4Y PIGCP1 NPIPB8 CPNE9 AC007325.3 AC023491.1 ANKRD26P4 RP11-26H16.4 RP4-781L3.1 CTD-2015B23.2 PGGT1BP1 PROS2P BMPR1AP1 TGM7 PPP1R14D TAS1R1 PDCD6IPP1 RPTN
RP4-725G10.3 CHADL GCH1 PIK3R5 LY75-CD302 CTD-3138B18.4 IL18R1 RP4-775C13.1 AGTR1 EEF1A1P3 MROH7-TTC4 ZC3H11B RPL23AP17 KCNG3 IPO7P1 IL24 ZNF324B DNASE1L1 SYS1-DBNDD2 PLPP7 DPY19L1P2 TMEM170B ICAM5 POM121B GPAT3
SLC43A3 AC009065.1 TPI1P1 CORO6 KLHL2P1 CTD-2554C21.1 PITX2 RPS10P3 PKHD1L1 GNLY SLC10A6 TACR2 NUS1P1 APOBEC3F MOGS CCN3 ADPRH PODXL AL513122.2 RP11-514O12.4 AC007318.5 CILP TBX5 TNFRSF10D STAT5B
RP11-488C13.1 PTPN18 UBASH3B B3GALT4 IRF9 VAC14 C4B_2 LONRF3 RAB11FIP3 PVRIG DNM1P47 P2RX1 PLB1 BCL6B MFAP3L KLHDC7B PTPN22 TMEM229B CARMIL2 RP11-174O3.3 AC073052.1 CITED4 TCAF1P1 RASA4DP ETF1
BBC3 FASTKD4 MAPRE1 CCT6A2P CAB39L F8 PLCB4 ACP2 ASIC1 STARD8 RBMX FZD4 ACP5 CSF2RB SHKBP1 CLDN16 PIWIL4 ATP8B2 MFHAS1 SAP30L PLCB3 CRY2 TNFRSF10C WASF1 SH3PXD2B
PCGF5 RGS18 PRDM8 SHF KLHL11 TXNDC11 ZNF217 UBR7 BCL2A1 MAT2A RPL23A RP11-162P23.2 THBD RPRM SLC43A1 PLEKHB2 TRIM25 SETP21 MTATP6P2 SLC45A3 SGMS2 STX1B KBTBD11 PDIA3P1 CD4
RAB3IL1 GNB1 PMEL IL15RA TRO PTPRB PANX1 AC069368.3 MSNP1 SETDB1 NPLOC4 RPL6P27 MS4A6A LATS2 RALGDS FMN1 SPATA2 ZYX UBAP2L PHRF1 MAMLD1 ITGAM CD69 CDS2 RIPK3
CMKLR1 PUS7 IL2RA LRRC8D TGFBR1 SPDYE6 GBP5 MIDN C2orf42 AMIGO3 PRORSD1P MTND4LP30 ABHD14B BRSK1 SPDYA RPL7P9 DOCK2 STX3 SEC22C FOXD1 MMP14 EEF1A1P5 WDR44 MCMBP NIF3L1
RABGGTB RPL21P5 POU3F3 ARHGAP10 ADM PTPRO NCF2 MS4A4A MFSD12 PPP1R37 ST8SIA6 OTULIN PITPNB FAM78A RP11-680G24.4 ADD1 PPP1CA GIMAP1 PKD1P5 ACTN1 TGFBR2 NELFCD ATP2A2 DKC1 CAMTA2
PPP6C SORL1 QRFP KIF13A MAPK12 SAMD8 TEAD4 UBE2Q2P16 RP11-701H24.9 TCEA2 KCNAB1 PPP2R5D EIF4A1 SUN2 ALKBH5 NCR3LG1 TAF6L SNX25P1 BLTP3A NOP58 HPS6 PGR SIAE DCP2 GIMAP8
NOP56 POLR2A S100A4 PAQR5 FURIN TMC5 NDUFS7 RANBP1 KLF17 LDB1 CATSPERH SCAND3 PIK3R3 TOB1 CCNT1 SLC6A6 CDC5L NDST2 ZBTB47 STRN MRC1 DPP7 ABCC4 HOMER2 GPR27
GRIA3 CSNK1D KIF1B DDX39B ATP5MF-PTCD1 MMD C1orf226 CTD-2124B8.2 IRAK3 KRT8P11 RP3-468K18.7 PSEN1 EIF4G2 KLF16 MAP2K4 WDFY2 ATP8A2 TOR1AIP1 MFSD2A KCTD19 ATP6V0A1 GTF2IRD2P1 RPL4 SLC39A11 MSRB1
